neuronal ceroid lipofuscinosis 13
Homo sapiens, Rat Genome Database disease ontology annotations

A neuronal ceroid lipofuscinosis that is characterized by autosomal recessive inheritance with adult onset of progressive cognitive decline and motor dysfunction leading to dementia and often early death and has material basis in homozygous or compound heterozygous mutation in the CTSF gene on chromosome 11q13.

Identifier: DOID:0110727
Synonyms: CLN13; CTSF-RELATED CONDITION; neuronal ceroid lipofuscinosis 13 Kufs type
Parent terms: is a autosomal recessive disease; is a neuronal ceroid lipofuscinosis
Evidence codes: IAGP association of genotype and phenotype

Genes annotated directly (1):
- CTSF (cathepsin F): IAGP from ClinVar; IAGP from OMIM; IAGP from ClinVar PMID:16199547; 6 more
